Post-translational Protein Phosphorylation R-HSA-8957275
Homo sapiens, Enrichr library Reactome 2022

Set type: genes taking part in a curated pathway
Resource: https://reactome.org/download-data

Genes (106):
- CDH2 (cadherin 2)
- IGFBP7 (insulin like growth factor binding protein 7)
- BMP4 (bone morphogenetic protein 4)
- PENK (proenkephalin)
- FN1 (fibronectin 1)
- PNPLA2 (patatin like domain 2, triacylglycerol lipase)
- FUCA2 (alpha-L-fucosidase 2)
- MXRA8 (matrix remodeling associated 8)
- NOTUM (notum, palmitoleoyl-protein carboxylesterase)
- EVA1A (eva-1 homolog A, regulator of programmed cell death)
- LAMB1 (laminin subunit beta 1)
- VGF (VGF nerve growth factor inducible)
- MIA3 (MIA SH3 domain ER export factor 3)
- STC2 (stanniocalcin 2)
- ADAM10 (ADAM metallopeptidase domain 10)
- FSTL1 (follistatin like 1)
- APP (amyloid beta precursor protein)
- CHGB (chromogranin B)
- APOA5 (apolipoprotein A5)
- SERPIND1 (serpin family D member 1)
- APOE (apolipoprotein E)
- PROC (protein C, inactivator of coagulation factors Va and VIIIa)
- C4A (complement C4A (Chido/Rodgers blood group))
- APOL1 (apolipoprotein L1)
- MSLN (mesothelin)
- AMELX (amelogenin X-linked)
- CSF1 (colony stimulating factor 1)
- DMTF1 (cyclin D binding myb like transcription factor 1)
- APLP2 (amyloid beta precursor like protein 2)
- TRIM26 (tripartite motif containing 26)
- SERPINC1 (serpin family C member 1)
- NUCB1 (nucleobindin 1)
- ENAM (enamelin)
- HSP90B1 (heat shock protein 90 beta family member 1)
- AMBN (ameloblastin)
- ALB (albumin)
- KTN1 (kinectin 1)
- ANO8 (anoctamin 8)
- PDIA6 (protein disulfide isomerase family A member 6)
- LMNB2 (lamin B2)
- C3 (complement C3)
- MBTPS1 (membrane bound transcription factor peptidase, site 1)
- APOB (apolipoprotein B)
- SCG3 (secretogranin III)
- MGAT4A (alpha-1,3-mannosyl-glycoprotein 4-beta-N-acetylglucosaminyltransferase A)
- MFGE8 (milk fat globule EGF and factor V/VIII domain containing)
- LGALS1 (galectin 1)
- APOA1 (apolipoprotein A1)
- IGFBP3 (insulin like growth factor binding protein 3)
- GOLM1 (golgi membrane protein 1)
- VWA1 (von Willebrand factor A domain containing 1)
- CHRDL1 (chordin like 1)
- ITIH2 (inter-alpha-trypsin inhibitor heavy chain 2)
- CKAP4 (cytoskeleton associated protein 4)
- FAM20A (FAM20A golgi associated secretory pathway pseudokinase)
- CST3 (cystatin C)
- PRSS23 (serine protease 23)
- PCSK9 (proprotein convertase subtilisin/kexin type 9)
- FGF23 (fibroblast growth factor 23)
- IGFBP4 (insulin like growth factor binding protein 4)
- SERPINA10 (serpin family A member 10)
- GPC3 (glypican 3)
- MEN1 (menin 1)
- PPP3CA (protein phosphatase 3 catalytic subunit alpha)
- WFS1 (wolframin ER transmembrane glycoprotein)
- RCN1 (reticulocalbin 1)
- VCAN (versican)
- SDC2 (syndecan 2)
- TF (transferrin)
- SERPINA1 (serpin family A member 1)
- IGFBP1 (insulin like growth factor binding protein 1)
- SGPP2 (sphingosine-1-phosphate phosphatase 2)
- CALU (calumenin)
- TIMP1 (TIMP metallopeptidase inhibitor 1)
- MEPE (matrix extracellular phosphoglycoprotein)
- AHSG (alpha 2-HS glycoprotein)
- GAS6 (growth arrest specific 6)
- TMEM132A (transmembrane protein 132A)
- CP (ceruloplasmin)
- BMP15 (bone morphogenetic protein 15)
- P4HB (prolyl 4-hydroxylase subunit beta)
- TGOLN2 (trans-golgi network protein 2)
- SHISA5 (shisa family member 5)
- DNAJC3 (DnaJ heat shock protein family (Hsp40) member C3)
- BPIFB2 (BPI fold containing family B member 2)
- CXXC1 (CXXC finger protein 1)
- LTBP1 (latent transforming growth factor beta binding protein 1)
- QSOX1 (quiescin sulfhydryl oxidase 1)
- AMTN (amelotin)
- IGFBP5 (insulin like growth factor binding protein 5)
- SCG2 (secretogranin II)
- LAMC1 (laminin subunit gamma 1)
- FSTL3 (follistatin like 3)
- FGG (fibrinogen gamma chain)
- F5 (coagulation factor V)
- SPARCL1 (SPARC like 1)
- MELTF (melanotransferrin)
- FAM20C (FAM20C golgi associated secretory pathway kinase)
- PRKCSH (PRKCSH beta subunit of glucosidase II)
- IL6 (interleukin 6)
- HRC (histidine rich calcium binding protein)
- KNG1 (kininogen 1)
- MATN3 (matrilin 3)
- FGA (fibrinogen alpha chain)
- FBN1 (fibrillin 1)
- TNNI3 (troponin I3, cardiac type)
